Organism: Homo sapiens
Source: miEAA, GO Annotations indirect mature

microRNAs (95):
- hsa-let-7b-5p
- hsa-miR-101-3p
- hsa-miR-106b-5p
- hsa-miR-1224-3p
- hsa-miR-124-3p
- hsa-miR-125a-5p
- hsa-miR-1260a
- hsa-miR-1260b
- hsa-miR-1263
- hsa-miR-128-3p
- hsa-miR-130b-5p
- hsa-miR-132-3p
- hsa-miR-137-3p
- hsa-miR-143-3p
- hsa-miR-144-3p
- hsa-miR-146a-5p
- hsa-miR-150-3p
- hsa-miR-16-5p
- hsa-miR-181a-5p
- hsa-miR-186-5p
- hsa-miR-188-5p
- hsa-miR-199a-3p
- hsa-miR-199a-5p
- hsa-miR-19b-3p
- hsa-miR-204-5p
- hsa-miR-211-5p
- hsa-miR-22-3p
- hsa-miR-224-5p
- hsa-miR-24-3p
- hsa-miR-26a-5p
- hsa-miR-26b-5p
- hsa-miR-3120-3p
- hsa-miR-3121-3p
- hsa-miR-3121-5p
- hsa-miR-3122
- hsa-miR-3191-5p
- hsa-miR-335-5p
- hsa-miR-340-5p
- hsa-miR-361-5p
- hsa-miR-3646
- hsa-miR-3679-3p
- hsa-miR-377-3p
- hsa-miR-379-3p
- hsa-miR-3913-5p
- hsa-miR-3925-5p
- hsa-miR-421
- hsa-miR-4287
- hsa-miR-450a-1-3p
- hsa-miR-4659a-3p
- hsa-miR-4659b-3p
- hsa-miR-4668-5p
- hsa-miR-4670-3p
- hsa-miR-4685-3p
- hsa-miR-4687-5p
- hsa-miR-4698
- hsa-miR-4709-5p
- hsa-miR-4714-3p
- hsa-miR-4724-3p
- hsa-miR-4753-3p
- hsa-miR-4768-5p
- hsa-miR-4780
- hsa-miR-511-5p
- hsa-miR-520b-3p
- hsa-miR-520e-3p
- hsa-miR-532-3p
- hsa-miR-545-3p
- hsa-miR-548b-3p
- hsa-miR-558
- hsa-miR-5691
- hsa-miR-570-3p
- hsa-miR-589-5p
- hsa-miR-623
- hsa-miR-630
- hsa-miR-6513-5p
- hsa-miR-652-3p
- hsa-miR-6780b-3p
- hsa-miR-6805-3p
- hsa-miR-6809-3p
- hsa-miR-6817-3p
- hsa-miR-6830-3p
- hsa-miR-6832-3p
- hsa-miR-6833-3p
- hsa-miR-6866-3p
- hsa-miR-6873-3p
- hsa-miR-6875-3p
- hsa-miR-6885-3p
- hsa-miR-6887-3p
- hsa-miR-6892-3p
- hsa-miR-7110-3p
- hsa-miR-887-5p
- hsa-miR-888-5p
- hsa-miR-9-5p
- hsa-miR-93-5p
- hsa-miR-942-5p
- hsa-miR-98-5p

microRNA set: positive regulation of transforming growth factor beta production (GO:0071636)
